Organism: Homo sapiens
Source: Human Reference Atlas ASCT+B tables
Organ: allen brain
References: Siletti, Kimberly et al. 2022. "Transcriptomic diversity of cell types across the adult human brain." bioRxiv. https://doi.org/10.1101/2022.10.12.511898; https://doi.org/10.1101/2022.10.12.511898

Gene markers (4):
- RP11-563D10.1
- FBN2 (fibrillin 2)
- LRP2 (LDL receptor related protein 2)
- CHST9 (carbohydrate sulfotransferase 9)

Cell type: LLC_273, allen brain
Located in: brain
